# ACGUAGA

Organism: Mus musculus
Source: miEAA, miRBase Seed family mature

microRNAs (1):
mmu-miR-741-5p
